microRNA set: GO0007050 cell cycle arrest
Species: Homo sapiens
Database: miEAA, miRWalk GO mature

microRNAs (208):
hsa-let-7a-5p, hsa-let-7b, hsa-let-7b-5p, hsa-let-7c, hsa-let-7c-5p, hsa-let-7d, hsa-let-7d-5p, hsa-let-7e-5p, hsa-let-7f-5p, hsa-let-7g, hsa-let-7g-5p, hsa-let-7i, hsa-miR-1-3p, hsa-miR-100-5p, hsa-miR-101-3p, hsa-miR-101-5p, hsa-miR-103a-3p, hsa-miR-106a-5p, hsa-miR-106b-5p, hsa-miR-107, hsa-miR-10a-5p, hsa-miR-10b-5p, hsa-miR-122-5p, hsa-miR-1227-3p, hsa-miR-1229-3p,
hsa-miR-124-3p, hsa-miR-125a-5p, hsa-miR-125b-5p, hsa-miR-126-3p, hsa-miR-1260b, hsa-miR-128-3p, hsa-miR-1285-3p, hsa-miR-129-5p, hsa-miR-1301-3p, hsa-miR-1303, hsa-miR-130b-3p, hsa-miR-130b-5p, hsa-miR-132-3p, hsa-miR-135a-5p, hsa-miR-135b-5p, hsa-miR-137-3p, hsa-miR-140-5p, hsa-miR-141-3p, hsa-miR-142-3p, hsa-miR-143-3p, hsa-miR-145-5p, hsa-miR-146a-5p, hsa-miR-146b-5p, hsa-miR-148a-3p, hsa-miR-148b-3p,
hsa-miR-149-5p, hsa-miR-150-5p, hsa-miR-151a-5p, hsa-miR-155-5p, hsa-miR-15a-5p, hsa-miR-15b-5p, hsa-miR-16-5p, hsa-miR-17-3p, hsa-miR-17-5p, hsa-miR-181a-5p, hsa-miR-181b-5p, hsa-miR-181c-5p, hsa-miR-181d-5p, hsa-miR-182-5p, hsa-miR-183-5p, hsa-miR-185-5p, hsa-miR-186-5p, hsa-miR-188-5p, hsa-miR-18a-3p, hsa-miR-18a-5p, hsa-miR-190a-5p, hsa-miR-191-5p, hsa-miR-192-5p, hsa-miR-193a-5p, hsa-miR-193b-3p,
hsa-miR-195-5p, hsa-miR-196a-5p, hsa-miR-197-3p, hsa-miR-19a-3p, hsa-miR-19b-3p, hsa-miR-200a-3p, hsa-miR-203a-3p, hsa-miR-204-5p, hsa-miR-205-5p, hsa-miR-208a-3p, hsa-miR-208b-3p, hsa-miR-20a-5p, hsa-miR-20b-5p, hsa-miR-21-5p, hsa-miR-210-3p, hsa-miR-212-3p, hsa-miR-214-3p, hsa-miR-215-5p, hsa-miR-218-5p, hsa-miR-22-3p, hsa-miR-221-3p, hsa-miR-222-3p, hsa-miR-23b-3p, hsa-miR-24-3p, hsa-miR-25-3p,
hsa-miR-26a-5p, hsa-miR-26b-5p, hsa-miR-27a-3p, hsa-miR-27b-3p, hsa-miR-28-5p, hsa-miR-296-3p, hsa-miR-296-5p, hsa-miR-298, hsa-miR-299-5p, hsa-miR-29a-3p, hsa-miR-29b-3p, hsa-miR-29c-3p, hsa-miR-302a-3p, hsa-miR-30a-3p, hsa-miR-30a-5p, hsa-miR-30b-5p, hsa-miR-30c-5p, hsa-miR-30d-5p, hsa-miR-30e-5p, hsa-miR-31-3p, hsa-miR-3144-3p, hsa-miR-32-5p, hsa-miR-320a-3p, hsa-miR-320b, hsa-miR-324-5p,
hsa-miR-326, hsa-miR-331-3p, hsa-miR-335-5p, hsa-miR-33a-5p, hsa-miR-342-3p, hsa-miR-345-5p, hsa-miR-34a-5p, hsa-miR-34b-3p, hsa-miR-34b-5p, hsa-miR-34c-5p, hsa-miR-361-5p, hsa-miR-3619-5p, hsa-miR-363-3p, hsa-miR-372-3p, hsa-miR-374a-5p, hsa-miR-374b-5p, hsa-miR-375-3p, hsa-miR-377-3p, hsa-miR-378a-3p, hsa-miR-380-5p, hsa-miR-383-5p, hsa-miR-409-3p, hsa-miR-421, hsa-miR-422a, hsa-miR-423-3p,
hsa-miR-423-5p, hsa-miR-424-5p, hsa-miR-425-5p, hsa-miR-429, hsa-miR-4326, hsa-miR-449a, hsa-miR-449b-5p, hsa-miR-449c-5p, hsa-miR-451a, hsa-miR-454-3p, hsa-miR-455-3p, hsa-miR-484, hsa-miR-485-5p, hsa-miR-497-5p, hsa-miR-499a-5p, hsa-miR-503-5p, hsa-miR-504-5p, hsa-miR-505-5p, hsa-miR-515-3p, hsa-miR-519a-3p, hsa-miR-519b-3p, hsa-miR-519c-3p, hsa-miR-519d-3p, hsa-miR-519e-3p, hsa-miR-520a-3p,
hsa-miR-520b-3p, hsa-miR-520h, hsa-miR-522-3p, hsa-miR-542-3p, hsa-miR-572, hsa-miR-590-3p, hsa-miR-605-5p, hsa-miR-608, hsa-miR-612, hsa-miR-615-3p, hsa-miR-625-5p, hsa-miR-633, hsa-miR-639, hsa-miR-650, hsa-miR-652-3p, hsa-miR-654-3p, hsa-miR-657, hsa-miR-671-5p, hsa-miR-675-5p, hsa-miR-744-5p, hsa-miR-760, hsa-miR-877-3p, hsa-miR-877-5p, hsa-miR-9-5p, hsa-miR-92a-3p,
hsa-miR-92b-3p, hsa-miR-93-3p, hsa-miR-93-5p, hsa-miR-942-5p, hsa-miR-96-5p, hsa-miR-98-5p, hsa-miR-99a-5p, hsa-miR-99b-5p
